# endonucleolytic cleavage in ITS1 to separate SSU-rRNA from 5.8S rRNA and LSU-rRNA from tricistronic rRNA transcript (SSU-rRNA, 5.8S rRNA, LSU-rRNA) (GO:0000447)

Organism: Mus musculus
Source: miEAA, GO Annotations indirect mature

microRNAs (10):
mmu-miR-137-3p, mmu-miR-139-5p, mmu-miR-21a-5p, mmu-miR-3093-3p, mmu-miR-339-5p, mmu-miR-3971, mmu-miR-466g, mmu-miR-5135, mmu-miR-590-5p, mmu-miR-665-3p
